Organism: Homo sapiens
Source: Enrichr library Rare Diseases AutoRIF ARCHS4 Predictions
Set type: genes associated with a disease
Resource: https://amp.pharm.mssm.edu/geneshot/

Genes (200):
ABCC1 ABCD1 ABL1 ACIN1 ACTN1 ACTN4 AGPAT3 AKT1 ANAPC2 ANKRD52 ANO6 AP3D1 APH1A APLP2 ARFGAP1 ARHGAP31 ARHGAP35 ARHGEF11 ARHGEF2 ATN1 ATRN ATXN2L ATXN7L3 B4GALT5 BAG6
BLTP2 CAPNS1 CARM1 CCAR2 CD81 CDC42BPB CENPB CHMP4B CHPF2 CIC CLCN7 CLPTM1 CLUH CMTR1 CNOT12 COL18A1 CYFIP1 DAB2IP DENND5A DLST DNAJC5 DNM2 DVL3 ECE1 EIF4G1
EPAS1 ERF FAM120A FAM168B FBXL19 FLII FLNA FOSL2 FURIN GAA GAK GANAB GBF1 GCN1 GNAI2 GNB1 GNB2 GNS GPR107 GRINA GRN H6PD HDLBP HNRNPUL1 HTT
HUWE1 IGF2R IL13RA1 INF2 INPPL1 INTS1 ISY1-RAB43 KDM5C KHNYN KIF1C LAMB2 LAMC1 LAMP1 LASP1 LRP1 LRP10 MAP4 MAPKAPK2 MGAT1 MGAT4B MINK1 MMP14 MOGS MPRIP MYH9
MYO1C MYO9B NACC1 NACC2 NAGLU NCOR2 NDST1 NEURL4 NFE2L1 NIBAN2 NID1 NOMO1 NOP9 NUCB1 NUMA1 OGFR P4HB PACSIN2 PBX2 PCNX3 PFKFB3 PHRF1 PICALM PIEZO1 PIP5K1C
PLEKHM2 PLXNB2 PLXND1 PNPLA6 PPARD PPP1R12C PPP1R9B PRKACA PRKCSH PRRC2A PTPN23 PXDC1 RAB35 RAB5C RAPGEF1 REXO1 RP11-958N24.1 RRBP1 RUSF1 RXRA SBF1 SBNO2 SCAF1 SDF4 SEC16A
SEC61A1 SELENON SEPTIN9 SH3BP5L SH3PXD2A SIRPA SKI SLC12A4 SLC38A10 SLC39A7 SLC4A2 SMG5 SNX33 SNX9 SPTAN1 SPTBN1 SRCAP SRRM2 STRN4 SUPT6H SURF4 SZRD1 TAOK2 TBC1D2B TBC1D9B
TFE3 TGOLN2 TIMP2 TLN1 TMBIM1 TMEM127 TMEM259 TMEM63B TNIP1 TNS3 TPCN1 TRAPPC10 TRIO TRIP10 TRIP12 TTYH3 U2AF2 UBR4 UPF1 WDR1 WDR81 ZC3H7B ZDHHC5 ZNF865 ZSWIM8

Gene set: Oliver syndrome
